decreased protein localization to heterochromatin island at meiotic gene during vegetative growth
Schizosaccharomyces pombe, PomBase single-locus phenotype annotations

A cell phenotype observed in the vegetative growth phase of the life cycle in which the maintenance of localization of a protein at a location in heterochromatin at heterochromatin islands occurs to a lower extent than normal.

Identifier: FYPO:0007654
Synonyms: decreased protein localisation to chromatin at heterochromatin island at meiotic gene during vegetative growth; decreased protein localization to chromatin at heterochromatin island at meiosis gene during vegetative growth
Parent terms: is a decreased protein localization to heterochromatin during vegetative growth; is a abnormal protein localization to heterochromatin island

Genes whose perturbation gives this phenotype (1):
- abo1 (ATPase histone chaperone Abo1): abo1delta (deletion, Chromatin immunoprecipitation experiment) PMID:32269268
